# monoamine transmembrane transporter activity

Organism: Homo sapiens
Source: Gene Ontology annotations
Aspect: molecular function
Evidence codes: IBA biological aspect of ancestor; IDA direct assay; IEA electronic annotation; IMP mutant phenotype; ISS sequence or structural similarity; TAS traceable author statement

Enables the transfer of monoamines, organic compounds that contain one amino group that is connected to an aromatic ring by an ethylene group (-CH2-CH2-), from one side of a membrane to the other.

Genes annotated directly (10):
- SLC22A3 (solute carrier family 22 member 3): enables, IDA PMID:10196521; IDA PMID:16581093; IDA (has target start location external side of plasma membrane; has target end location cytoplasmic side of plasma membrane; has input dopamine; has target start location external side of plasma membrane; has target end location cytoplasmic side of plasma membrane) PMID:20858707; IDA PMID:20858707; 2 more
- SLC6A4 (solute carrier family 6 member 4): enables, IDA PMID:16024787; TAS; ISS (occurs in brain; has input serotonin); IEA
- SLC29A4 (solute carrier family 29 member 4): enables, IDA PMID:15448143; IDA PMID:16099839; IDA PMID:17018840; IDA PMID:17121826; 9 more
- SLC22A1 (solute carrier family 22 member 1): enables, IDA PMID:12439218; IDA (has input serotonin; has target start location external side of plasma membrane; has target end location cytoplasmic side of plasma membrane; has input dopamine; has target start location external side of plasma membrane) PMID:24688079; IDA PMID:24961373; IDA PMID:35469921; 2 more
- SLC29A3 (solute carrier family 29 member 3): enables, IDA PMID:19164483
- SLC6A2 (solute carrier family 6 member 2): enables, IDA PMID:16024787; ISS (occurs in brain; has input noradrenaline); IEA
- SLC6A3 (solute carrier family 6 member 3): enables, IDA PMID:16024787; TAS; ISS (occurs in brain; has input dopamine); IEA
- SLC18A2 (solute carrier family 18 member A2): enables, TAS PMID:8095030; TAS
- SLC22A2 (solute carrier family 22 member 2): enables, IDA PMID:12089365; IDA PMID:15212162; IDA PMID:16581093; IDA PMID:17072098; 4 more
- SLC18A1 (solute carrier family 18 member A1): enables, TAS PMID:8643547

Further genes annotated to more specific terms (2):
- SLC18A3 (solute carrier family 18 member A3)
- SLC18B1 (solute carrier family 18 member B1)

Identifier: GO:0008504
Parent terms: is a active transmembrane transporter activity
Child terms with annotated genes: dopamine:sodium symporter activity (3); norepinephrine:sodium symporter activity (3); serotonin:sodium:chloride symporter activity (3); monoamine:proton antiporter activity (4)
